TG(14:1(9Z)/18:1(11Z)/20:4(8Z,11Z,14Z,17Z))
Homo sapiens, Harmonizome dataset HMDB Metabolites of Enzymes

Link: http://www.hmdb.ca/metabolites/HMDB47949
Set type: metabolite
Association: protein-metabolite associations by manual literature curation
Measurement: association by literature curation

Genes (34):
- CD36 (CD36 molecule (CD36 blood group))
- MGLL (monoglyceride lipase)
- APOA4 (apolipoprotein A4)
- MOGAT3 (monoacylglycerol O-acyltransferase 3)
- PLB1 (phospholipase B1)
- CETP (cholesteryl ester transfer protein)
- PNLIPRP1 (pancreatic lipase related protein 1)
- LIPA (lipase A, lysosomal acid type)
- LIPE (lipase E, hormone sensitive type)
- LIPG (lipase G, endothelial type)
- MOGAT1 (monoacylglycerol O-acyltransferase 1)
- SLC27A1 (solute carrier family 27 member 1)
- APOA5 (apolipoprotein A5)
- CPT1A (carnitine palmitoyltransferase 1A)
- MTTP (microsomal triglyceride transfer protein)
- CPT1B (carnitine palmitoyltransferase 1B)
- CES1 (carboxylesterase 1)
- APOC3 (apolipoprotein C3)
- PNLIPRP2 (pancreatic lipase related protein 2 (gene/pseudogene))
- PNPLA3 (patatin like domain 3, 1-acylglycerol-3-phosphate O-acyltransferase)
- LIPF (lipase F, gastric type)
- APOB (apolipoprotein B)
- P4HB (prolyl 4-hydroxylase subunit beta)
- CEL (carboxyl ester lipase)
- CPT2 (carnitine palmitoyltransferase 2)
- PNPLA4 (patatin like domain 4, phospholipase and triacylglycerol lipase)
- PNLIP (pancreatic lipase)
- DGAT1 (diacylglycerol O-acyltransferase 1)
- MOGAT2 (monoacylglycerol O-acyltransferase 2)
- APOE (apolipoprotein E)
- DGAT2 (diacylglycerol O-acyltransferase 2)
- LIPC (lipase C, hepatic type)
- APOA1 (apolipoprotein A1)
- LPL (lipoprotein lipase)
